Organism: Homo sapiens
Source: DisGeNET, all sources
Class: Anatomical Abnormality

Score 0.3 or more (8):
PCGF2, APC2, WDR37, ZNF292, SUZ12, INTS1, TMCO1, ZMIZ1

Score 0.1 to 0.3 (25):
- SBDS (SBDS ribosome maturation factor)
- EXT1 (exostosin glycosyltransferase 1)
- THPO (thrombopoietin)
- WDR35 (WD repeat domain 35)
- SPAG17 (sperm associated antigen 17)
- AGXT (alanine--glyoxylate aminotransferase)
- NKX3-2 (NK3 homeobox 2)
- CALR (calreticulin)
- EML1 (EMAP like 1)
- FYB1 (FYN binding protein 1)
- GATA6 (GATA binding protein 6)
- HBB (hemoglobin subunit beta)
- HNRNPA2B1 (heterogeneous nuclear ribonucleoprotein A2/B1)
- AFF3 (ALF transcription elongation factor 3)
- CACNA1G (calcium voltage-gated channel subunit alpha1 G)
- AMMECR1 (AMMECR nuclear protein 1)
- SH2B3 (SH2B adaptor protein 3)
- SLCO1B1 (solute carrier organic anion transporter family member 1B1)
- SPECC1L (sperm antigen with calponin homology and coiled-coil domains 1 like)
- CYFIP2 (cytoplasmic FMR1 interacting protein 2)
- SLCO1B3 (solute carrier organic anion transporter family member 1B3)
- RNF216 (ring finger protein 216)
- MAGEL2 (MAGE family member L2)
- TYW1 (tRNA-yW synthesizing protein 1 homolog)
- BHLHA9 (basic helix-loop-helix family member a9)

Score below 0.1, mostly text-mined (115):
SHOX FBN1 IDUA PTHLH PIK3CA PTH SOX9 TRPS1 NOG ANKRD11 BMP4 CREBBP ETS2 GH1 HOXC@ HSPG2 LMNA PTCH1 PTPN11 STAT3 FGF23 LONP1 BRD4 EFEMP2 SALL4
ADA AMPD1 ARSD ATR AVPR2 AZF1 BGLAP BMP2 BMP5 BMPR1A FOXL2 CDC6 CHD3 CHD4 COL1A2 COL2A1 CTNNB1 DES DLX6 EMX2 FGFR1 FGFR3 FOXC1 FLNB MTOR
GBA1 GPC3 GLB1 GLI2 GNAS GUSB HOXD@ TNC IGF1 IGF2 RBPJ IL6ST LMX1B SMAD3 MATN1 NAGLU NELL1 NFATC2 GNE NOTCH3 NPPC PHEX PTH1R ALDH18A1 RAD21
REN TGFB2 THRA TP53 KMT2D TNFSF13 RECQL4 POLR1C NR1D1 GDF3 ADAMTSL2 HDAC4 FIG4 LRPPRC SF3B4 IRX5 MAB21L2 CNMD PSIP1 KAT6B RIGI DONSON POLR1D WWOX LGI2
ASH1L CYP26B1 ARID1B WDR19 RINT1 IFIH1 GNPTAB KCNIP4 CCDC8 KNSTRN IFT43 B3GALT6 B3GLCT ADAMTS17 CERS3

Disease: Abnormality of the skeletal system
UMLS: C4021790
